Organism: Homo sapiens
Source: DrugCentral

Targets (12):
- AOX1 (aldehyde oxidase 1): pIC50 5.678; enzyme
- CHRNA4 (cholinergic receptor nicotinic alpha 4 subunit): pKi 4.34; ion channel
- CHRNB2 (cholinergic receptor nicotinic beta 2 subunit): pKi 4.34; ion channel
- HTR2B (5-hydroxytryptamine receptor 2B): pKi 6.341; gpcr
- HTR3A (5-hydroxytryptamine receptor 3A): antagonist; mechanism of action; pKi 7.8; ion channel
- HTR3B (5-hydroxytryptamine receptor 3B): pKi 8.3; ion channel
- KCNH2 (potassium voltage-gated channel subfamily H member 2): pIC50 6.091; ion channel
- SLC22A1 (solute carrier family 22 member 1): pIC50 4.69; transporter
- SLC22A2 (solute carrier family 22 member 2): pIC50 5.77; transporter
- SLC22A3 (solute carrier family 22 member 3): pIC50 4.76; transporter
- SLC47A1 (solute carrier family 47 member 1): pIC50 7.52; transporter
- SLC47A2 (solute carrier family 47 member 2): pIC50 6.8; transporter

Compound: ondansetron
